# response to iron(III) ion

Organism: Escherichia coli K-12
Source: Gene Ontology annotations
Aspect: biological process
Evidence codes: IBA biological aspect of ancestor; IDA direct assay; IEP expression pattern; IGI genetic interaction; IMP mutant phenotype

Any process that results in a change in state or activity of a cell or an organism (in terms of movement, secretion, enzyme production, gene expression, etc.) as a result of an iron(III) ion stimulus.

Genes annotated directly (6):
- arnD (putative 4-deoxy-4-formamido-L-arabinose-phosphoundecaprenol deformylase ArnD): acts upstream of or within, IGI with basR PMID:12139617; IEP PMID:15322361
- arnF (undecaprenyl-phosphate-alpha-L-Ara4N flippase - ArnF subunit): acts upstream of or within, IGI with basR PMID:12139617; IEP PMID:15322361
- basR (DNA-binding transcriptional dual regulator BasR): acts upstream of or within, IMP PMID:12139617; IEP PMID:15322361
- arnE (undecaprenyl-phosphate-alpha-L-Ara4N flippase - ArnE subunit): acts upstream of or within, IGI with basR PMID:12139617; IEP PMID:15322361
- arnT (lipid IVA 4-amino-4-deoxy-L-arabinosyltransferase): acts upstream of or within, IGI with basR PMID:12139617; IEP PMID:15322361 | involved in, IBA
- basS (sensor histidine kinase BasS): acts upstream of or within, IDA PMID:15322361

Identifier: GO:0010041
Synonyms: response to iron(III)
Parent terms: is a response to iron ion
